Organism: Mus musculus
Source: MSigDB 2026.2.Mm, Mammalian Phenotype Ontology

Members (5):
Ppp1r1b, Slc6a1, Htr6, Pomc, Drd4

Set: MP_HYPERACTIVITY_ELICITED_BY_ETHANOL_ADMINISTRATION
increased activity after ingestion of alcohol
Exact source: MP:0002629
